Regulator: mmu-miR-10a-5p
Species: Mus musculus
Database: RegNetwork

Targets (335):
Zmynd11, Id4, Chl1, Cadm1, Chst2, Shb, Itgb1, Jmjd8, Inhbb, B3gat3, Bicd2, Sntb2, Ubxn7, Agbl5, Spty2d1, Armc2, Sh3pxd2a, Tiam1, Pgbd1, Iffo2, Creb1, Bst1, Tyrobp, Mapre1, Sertad4,
Klf11, Mbnl3, Nxph1, Kcnn2, Trpm8, Tfap2c, Cdc42bpg, Mycbp, Tmem132e, Atxn10, Ankfy1, E2f7, Cops8, Zfp367, Mlxipl, Lrrk1, Mybl1, Dlgap2, Emilin1, E2f3, Baz1b, Fcrla, Naa15, Arih2, Kcnh3,
Bach2, Tbkbp1, Nsd3, Styx, Col5a3, Itgax, Ahsa2, Ncor2, Baz2b, Lcp2, Syne1, Stk24, Sec11a, Ablim2, Prkra, Cimap3, Fscn3, Shank3, Calcr, Gtf2i, Gata6, Plekhh3, Dedd, Susd6, Cdc6,
Blzf1, Arrdc3, Actg1, Dctn2, Csnk1g1, Purg, Tmod1, Btrc, Twf2, Ring1, Necap1, Hs6st2, Eif3j1, Rhpn2, Hdac4, Itga7, Mtf1, Fxr2, Abtb3, Rbm8a, Ltbr, Pgghg, Myo5b, Cgrrf1, Sobp,
Sec23ip, Sdc1, Epdr1, Tox4, Smap1, Trim66, Pomt2, Ro60, Vezt, Epha8, Slc44a1, Snx4, Bdnf, Rfxank, Map3k7, Pakap, Sftpc, Svop, Lhfpl4, Cdc42bpa, Dock11, Ankrd16, Ccdc138, Epha5, Vwc2l,
Fnbp1l, Jarid2, Mlycd, Arrdc2, Ccdc92b, Prtg, Pias1, Tbx22, Eri3, Zfp143, Anapc16, Hivep2, Tent4b, Grm3, Setd5, Celf2, Mtmr1, Sh3d19, Wnt8a, Opalin, Hspb8, Pafah1b1, Opcml, Ptprk, Cand1,
Des, Smtnl2, Cdip1, Cask, Tmem134, Pdzrn3, Fign, Gtf2h1, Arl13a, Rc3h2, Rapgef2, Adgrl1, Arhgap12, Tmem260, Phf8, Cyth1, Wbp2nl, Nup50, Atf2, Odz2, Has3, Ltbp1, Cept1, Itm2a, Pou2f1,
Hoxa3, Gm13749, Lbp, Camk2g, Clca2, Cd40, Rgs8, Tent5b, Itsn1, Zfp706, Mtss2, Spag9, Aff4, Mtmr3, Chd3, Grin2b, Taf12, Dpp3, Nono, Nudt11, Slc25a2, Bcl2l11, Asxl1, Kl, AA960436,
Cbx5, Klc2, Ly6c1, Dohh, Afap1l1, Lancl1, Slc2a12, Snx12, Nfat5, Brwd1, Ly6c2, Slc35g1, Rb1cc1, Kpnb1, Cep350, Slc38a1, Lgalsl, Scn3a, Nr6a1, Hoxd1, Rbm27, Mrps17, H3f3b, Klhl29, Wdr64,
Traip, Taok2, Atxn7l1, Son, Tnni3k, Ctdspl, Map2k6, Tmem183a, Zswim9, Slc38a2, Herc1, AI118078, Ino80d, Elovl6, Usp46, Pten, Klhl18, Wnk3, Fbf1, Ptprn2, Cops7b, Zfp827, Crk, Ncoa6, Dcaf1,
Csmd1, Mindy2, Esrrg, Irs4, Popdc2, Elavl2, Cadm2, Wnt9b, Slc25a1, Kcna6, Ebf2, Gata3, Ctnnbip1, Chd6, Rap2a, Fbxo30, Hr, Spata9, Csn1s2b, Trim2, Fosl2, Nr5a2, Serp1, Spdl1, Nrp2,
Slc6a5, Zfp64, Nacc1, Dazap1, Ier3, Mageb4, Usf2, Bcl6, Kctd16, Mtf2, Gabrb2, Tnrc6b, Igsf1, Bptf, Galr2, Kif18a, Pcdh10, Tmem121b, Abl2, Stk4, Prune1, Camk2b, Patl1, Lpar3, Npas3,
Ank3, Srsf1, Prkn, Mcmbp, Zfp608, Cnnm4, Slc41a2, Med1, Pan2, Mapkbp1, Gpcpd1, Bmp2k, Myt1l, Rprd1a, Hoxa1, Abcf1, Rassf1, Trim39, Galnt1, Usp12, Arsj, Hoxb3, Clec1a, Hrnr, Flt1,
Ccndbp1, Sp9, Usp45, Ptp4a2, Scn4a, Emd, Rnf121, Map4, Gpt, Clec2m
